Organism: Homo sapiens
Source: DSigDB
Evidence: text mining of abstracts

Genes named with it (1):
- IGFBP1 (insulin like growth factor binding protein 1): PMID 23190736, 24389480, 24578794, 24397881, 24397881

Compound: minoxidil
